cytochrome complex assembly
Canis lupus familiaris, Gene Ontology annotations

The aggregation, arrangement and bonding together of a cytochrome complex. A cytochrome complex is a protein complex in which at least one of the proteins is a cytochrome, i.e. a heme-containing protein involved in catalysis of redox reactions.

Identifier: GO:0017004
Parent terms: is a protein-containing complex assembly
Child terms with annotated genes: respiratory chain complex IV assembly (29); respiratory chain complex III assembly (14)
Aspect: biological process
Evidence codes: IEA electronic annotation

Genes annotated directly (2):
- COX10 (cytochrome c oxidase assembly factor heme A:farnesyltransferase COX10): involved in, IEA
- COX15 (cytochrome c oxidase assembly homolog COX15): involved in, IEA

Further genes annotated to more specific terms (40):
A0A8I3NF47 A0A8I3NSN2 A0A8I3PDY2 A0A8I3Q729 A0A8I3S1K0 BCS1L CCDC56 CEP89 CMC1 COA1 COA4 COA6 COA7 COA8 COX11 COX16 COX17 COX18 COX20 FASTKD3 LOC100688040 LOC106559685 LOC119877695 LOC611528 LYRM7
MT-CO3 OCIAD2 SCO1 SCO2 SLC25A33 SMIM20 SURF1 TIMM21 TMEM223 TTC19 UQCC1 UQCC2 UQCC3 UQCC4 UQCC6
